# branched duct epithelial cell fate determination, open tracheal system (GO:0046845)

Organism: Drosophila melanogaster
Source: FlyEnrichr library GO Biological Process 2018
Set type: genes annotated to a Gene Ontology biological process

Genes (9):
dpp, Egfr, kni, knrl, rho, S, salm, spi, tkv
